Organism: Homo sapiens
Source: miEAA, miRBase Seed family mature

microRNAs (1):
hsa-miR-12132

microRNA set: AUUACUG
